Organism: Homo sapiens
Source: GTRD 20.06 (part 2 of 6)
Method: at least one ChIP-seq meta-cluster of the factor in the promoter, -1000 to +100 bp from the transcription start site

Bound genes, continued:
CD101-AS1 CD14 CD151 CD160 CD164 CD164L2 CD200R1L CD22 CD247 CD274 CD276 CD2BP2 CD300LB CD300LD CD300LF CD36 CD37 CD40 CD44 CD46 CD53 CD55 CD58 CD59 CD63
CD63-AS1 CD81 CD82 CD86 CD96 CD99L2 CDA CDADC1 CDAN1 CDC123 CDC14A CDC14B CDC20 CDC20-DT CDC23 CDC25B CDC25C CDC26 CDC27 CDC37L1 CDC37L1-DT CDC40 CDC42BPA CDC42BPB CDC42EP1
CDC42EP2 CDC42EP3 CDC42EP4 CDC42SE1 CDC45 CDC50A CDC5L CDC6 CDC7 CDC73 CDCA2 CDCA3 CDCA4 CDCA5 CDCA7 CDCA7L CDH1 CDH13 CDH17 CDH18 CDH19 CDH22 CDH26 CDH3 CDH4
CDH7 CDIP1 CDIPT CDIPTOSP CDK1 CDK10 CDK11A CDK12 CDK13 CDK14 CDK15 CDK17 CDK18 CDK19 CDK2 CDK20 CDK2AP1 CDK4 CDK4P1 CDK5 CDK5P1 CDK5RAP1 CDK5RAP2 CDK5RAP3 CDK6
CDK6-AS1 CDK7 CDK8 CDK9 CDKAL1 CDKL1 CDKL3 CDKL5 CDKN1A CDKN1B CDKN2A CDKN2AIP CDKN2B CDKN2B-AS1 CDKN2C CDKN2D CDNF CDON CDR2 CDRT4 CDRT7 CDS1 CDS2 CDX2 CEACAM1
CEACAM16-AS1 CEACAM18 CEACAM22P CEACAM7 CEBPB CEBPB-AS1 CEBPG CEBPZ CEBPZOS CECR2 CECR3 CEDORA CEL CELA2B CELF1 CELF4 CELSR1 CELSR3 CEMIP2 CEMP1 CENATAC CENPC CENPH CENPI CENPK
CENPM CENPO CENPP CENPPP1 CENPQ CENPS CENPS-CORT CENPT CENPU CENPV CEP104 CEP112 CEP120 CEP128 CEP135 CEP15 CEP152 CEP162 CEP164 CEP170 CEP170B CEP192 CEP192P1 CEP20 CEP250
CEP290 CEP295 CEP41 CEP44 CEP55 CEP57 CEP57L1 CEP63 CEP68 CEP70 CEP76 CEP78 CEP85 CEP85L CEP89 CEP95 CEP97 CEPT1 CERCAM CEROX1 CERS3 CERS4 CERS5 CERS6 CERT1
CES5A CETN3 CETN3-AS1 CFAP119 CFAP126 CFAP144 CFAP157 CFAP161 CFAP20 CFAP206 CFAP210 CFAP221 CFAP251 CFAP276 CFAP298 CFAP298-TCP10L CFAP299 CFAP36 CFAP410 CFAP418 CFAP418-AS1 CFAP43 CFAP57 CFAP61 CFAP65
CFAP68 CFAP70 CFAP74 CFAP90 CFAP92 CFAP96 CFAP97 CFAP99 CFDP1 CFHR3 CFI CFL1 CFL2 CFLAR CFLAR-AS1 CFTRP2 CGAS CGB2 CGGBP1 CGRRF1 CHAC2 CHADL CHAF1B CHAT CHCHD1
CHCHD2 CHCHD3 CHCHD5 CHCHD6 CHCHD7 CHCT1 CHD1 CHD1L CHD2 CHD6 CHD7 CHD8 CHD9 CHDH CHEK1 CHEK2 CHEK2P2 CHERP CHI3L1 CHI3L2 CHIC1 CHIC2 CHID1 CHILL1 CHKA
CHKB CHKB-CPT1B CHL1 CHL1-AS1 CHLSN CHM CHMP1B CHMP2B CHMP3 CHMP3-AS1 CHMP4A CHMP4B CHMP7 CHN1 CHN2 CHPF2 CHPT1 CHRAC1 CHRD CHRDL1 CHRM4 CHRNA1 CHRNA2 CHRNA4 CHRNA5
CHRNA6 CHRNA7 CHRNB2 CHRNG CHROMR CHST10 CHST14 CHST8 CHST9 CHSY1 CHTF18 CHTF8 CHTOP CHUK CIAO2A CIAO3 CIB1 CIB2 CIBAR1-DT CIC CIDEB CIDEC CIDECP1 CIITA CIMAP3
CIMIP6 CINP CIP2A CIPC CIR1P3 CIRBP CIROZ CIRSR CISD2 CIT CITED1 CITED2 CITED4 CKAP2 CKAP2-DT CKAP2LP1 CKAP4 CKMT2-AS1 CKS1B CKS2 CLASP1 CLASP2 CLCA2 CLCA3P CLCN3P1
CLCN5 CLCN6 CLCNKA CLDN12 CLDN15 CLDN19 CLDN25 CLDN4 CLDN5 CLDND1 CLDND1-AS1 CLEC16A CLEC2A CLEC2D CLEC3A CLEC4D CLEC5A CLHC1 CLIC3 CLIC4 CLIC5 CLINT1 CLIP1 CLIP2 CLIP3
CLIP4 CLK1 CLMAT3 CLMB CLMN CLMP CLN3 CLN5 CLN8 CLOCK CLP1 CLPS CLPTM1 CLPTM1L CLPX CLSTN1 CLTA CLTB CLTC CLU CLUL1 CLXN CLYBL CMAS CMC1
CMC4 CMIP CMKLR2 CMPK2 CMTM3 CMTR1 CMYA5 CNBD2 CNBP CNDP1 CNDP2 CNGA1 CNGA2 CNGA4 CNGB3 CNIH1 CNIH2 CNIH3 CNIH4 CNKSR1 CNKSR3 CNN1 CNN2 CNN2P10 CNN3
CNOT1 CNOT2 CNOT3 CNOT4 CNOT6L CNOT7 CNOT8 CNOT9 CNP CNPPD1 CNPY2 CNPY3 CNPY4 CNR1 CNRIP1 CNST CNTD1 CNTN4 CNTN6 CNTNAP2 CNTNAP5 CNTNAP5-DT CNTRL COA1 COA3
COA4 COA5 COASY COBL COBLL1 COCH COG1 COG3 COG5 COG8 COIL COL11A1 COL12A1 COL13A1 COL14A1 COL16A1 COL18A1-AS2 COL19A1 COL1A1 COL1A2 COL20A1 COL21A1 COL25A1 COL26A1 COL27A1
COL2A1 COL3A1 COL4A3 COL4A5 COL5A1 COL5A3 COL6A1 COL6A3 COL6A4P1 COL8A2 COL9A1 COL9A2 COLEC12 COLGALT1 COLQ COMMD1 COMMD2 COMMD3 COMMD3-BMI1 COMMD4 COMMD5 COMMD8 COMT COP1 COPA
COPB1 COPB2 COPB2-DT COPE COPG2 COPRS COPS2 COPS3 COPS4 COPS5 COPS7A COPS7B COPS8 COPS8-DT COPS9 COPZ1 COPZ2 COQ10B COQ2 COQ3 COQ4 COQ5 COQ6 COQ7-DT COQ8A
COQ8B CORIN CORIN-AS1 CORO1A CORO1C CORO2B CORO7 CORO7-PAM16 COTL1 COX10 COX10-DT COX11 COX14 COX16 COX18 COX20 COX4I1 COX5A COX5B COX6A1P7 COX6CP13 COX6CP14 COX6CP7 COX7A2L COX7B
COX7C COX7CP3 COX7CP4 COX8A COXFA4 CP CPA1 CPA5 CPA6 CPAP CPB1 CPB2-AS1 CPEB2 CPED1 CPLANE1 CPLANE2 CPLX2 CPM CPNE1 CPNE2 CPNE5 CPNE8 CPNE9 CPOX CPPED1
CPQ CPS1 CPSF1 CPSF3 CPSF4 CPSF6 CPSF7 CPT1A CPT1B CPT1C CPT2 CPTP CPVL CPXM1 CPZ CR936218.1 CRACD CRACR2B CRAMP1 CRAT37 CRB2 CRBN CRCP CRCT1 CREB1
CREB3 CREB3L2-AS1 CREB3L4 CREB5 CREBBP CREG1 CREG2 CRELD1 CREM CRIM1 CRIM1-DT CRIP2 CRIPT CRISPLD2 CRKL CRLF3 CRLS1 CRMP1 CRNKL1 CROCC CROCCP2 CROCCP3 CROT CRPPA-AS1 CRTAM
CRTC3 CRX CRY1 CRYAB CRYBB1 CRYBB2P1 CRYBG2 CRYBG3 CRYL1 CRYM CRYZ CS CSAD CSDE1 CSE1L CSE1L-DT CSF1 CSF2RB CSF3 CSF3R CSGALNACT1 CSGALNACT2-DT CSHL1 CSK CSKMT
CSMD1 CSMD2 CSNK1A1 CSNK1D CSNK1E CSNK1G3 CSNK2A1 CSNK2A2IP CSPG4 CSPG5 CSPP1 CSRNP2 CSRP3 CST8 CST9LP2 CSTBP1 CSTF1 CSTF2T CSTF3 CSTF3-DT CSTPP1 CT55 CT62 CT69 CT75
CTBP1 CTBP1-DT CTCF CTDNEP1 CTDP1 CTDSP1 CTDSP2 CTF2P CTH CTHRC1 CTIF CTNNA1 CTNNA1-AS1 CTNNAL1 CTNNB1 CTNNBIP1 CTNNBL1 CTNNBL1P1 CTNND1 CTNND2 CTNS CTPS1 CTR9 CTRB2 CTSA
CTSB CTSD CTSF CTSH CTSS CTSV CTTN CTTNBP2 CTTNBP2NL CUBN CUEDC1 CUEDC2 CUL2 CUL3 CUL4A CUL4B CUL5 CUL7 CUL9 CUTA CUTALP CUX1 CUZD1 CWC15 CWC25
CWC27 CWF19L1 CWF19L2 CXADRP3 CXCL3 CXCL5 CXCL8 CXCR4 CXXC1 CXXC4 CXXC4-AS1 CXXC5 CYB561A3 CYB561D1 CYB5A CYB5B CYB5D1 CYB5D2 CYB5R2 CYB5R3 CYB5R5 CYBC1 CYBRD1 CYCS CYCSP5
CYCSP56 CYGB CYP11A1 CYP17A1 CYP17A1-AS1 CYP1A1 CYP1B1 CYP24A1 CYP26B1 CYP27A1 CYP2A6 CYP2A7 CYP2C8 CYP2E1 CYP2J2 CYP2R1 CYP2U1 CYP2U1-AS1 CYP3A137P CYP3A43 CYP3A5 CYP3A7 CYP3A7-CYP3A51P CYP46A1 CYP4V2
CYP4Z1 CYREN CYRIA CYRIB CYSLTR2 CYTH1 CYTH2 CYTH3 CYTH4 CYTIP CYTOR CYYR1-AS1 CZIB DAAM1 DAAM2 DAB1 DAB1-AS1 DAB2 DAB2IP DACH2 DACT3 DACT3-AS1 DAD1 DAG1 DAGLA
DAGLB DAND5 DANT2 DAO DAP-DT DAP3 DAPK1 DAPK2 DAPK3 DARS1 DARS1-AS1 DARS2 DAXX DAZAP1 DAZL DBF4 DBI DBIL5P DBIL5P2 DBN1 DBNDD2 DBP DBR1 DBT DBX2
DCAF10 DCAF11 DCAF12 DCAF13 DCAF16 DCAF17 DCAF6 DCAF7 DCAF8 DCAKD DCBLD2 DCDC1 DCLK1 DCLRE1A DCLRE1B DCP1A DCP2 DCPH1 DCST2 DCTN1 DCTN2 DCTN4 DCTN5 DCTN6 DCTN6-DT
DCTPP1 DCUN1D3 DCUN1D4 DCUN1D5 DCXR DCXR-DT DDAH2 DDB1 DDB2 DDHD1 DDHD2 DDI2 DDIAS DDIT3 DDIT4-AS1 DDIT4L-AS1 DDOST DDR1 DDR2 DDX1 DDX10 DDX11 DDX11-AS1 DDX17 DDX18
DDX19A DDX21 DDX23 DDX24 DDX25 DDX27 DDX28 DDX31 DDX39B DDX39B-AS1 DDX4 DDX41 DDX42 DDX43P3 DDX46 DDX5 DDX50 DDX51 DDX52 DDX54 DDX55 DDX6 DDX60 DEAF1 DECR1
DECR2 DEDD2 DEF8 DEFA1B DEFA6 DEFB121 DEFB122 DEFB125 DEFB126 DEFB129 DEK DELEC1 DENND1A DENND1B DENND2B DENND2C DENND3 DENND4A DENND4B DENND5A DENND5B DENND6A DENND6B DEPDC1 DEPDC1B
DEPDC4 DEPDC5 DEPDC7 DERA DERL1 DERL2 DES DET1 DFFA DFFB DGAT1 DGAT2 DGCR2 DGCR6L DGKA DGKB DGKD DGKG DGKH DGKI DGKZ DGLUCY DGUOK DGUOK-AS1 DHCR24
DHDDS DHFR DHFR2 DHH-AS1 DHODH DHRS1 DHRS12 DHRS13 DHRS2 DHRS4L2 DHRS7 DHX15 DHX29 DHX30 DHX32 DHX33 DHX34 DHX35 DHX36 DHX37 DHX38 DHX40 DHX57 DHX58 DHX8
DIABLO DIAPH1 DIAPH1-AS1 DIAPH2 DIAPH3 DICER1 DICER1-AS1 DIDO1 DIMT1 DIO2 DIP2C DIPK1A DIPK2A DIRC3 DIS3 DIS3L DIS3L2 DISC1 DISC1-IT1 DISP1 DKC1 DKK2 DKK2-AS2 DKK3 DKK4
DKKL1 DLAT DLD DLEU2 DLG1 DLG1-AS1 DLG2 DLG3 DLG4 DLG5 DLGAP1 DLGAP1-AS3 DLGAP1-AS4 DLGAP1-AS5 DLGAP1-AS6 DLGAP4 DLGAP4-AS1 DLGAP5 DLK2 DLL3 DLX1 DLX2 DLX4 DMAC2 DMAC2L
DMAP1 DMBT1 DMBX1 DMC1 DMD DMGDH DMP1-AS1 DMPK DMRT2 DMRTA2 DMTF1 DMTF1-AS1 DMTN DMWD DNAAF1 DNAAF10 DNAAF11 DNAAF19 DNAAF3 DNAAF5 DNAAF8 DNAAF9 DNAH10 DNAH3 DNAH6
DNAH7 DNAH9 DNAI2 DNAI3 DNAI4 DNAI7 DNAJA2 DNAJA2-DT DNAJA3 DNAJA4 DNAJB1 DNAJB12 DNAJB2 DNAJB4 DNAJB5 DNAJB6 DNAJB6P4 DNAJB9 DNAJC10 DNAJC11 DNAJC13 DNAJC14 DNAJC16 DNAJC17 DNAJC18
DNAJC19 DNAJC2 DNAJC22 DNAJC24 DNAJC27 DNAJC27-AS1 DNAJC28 DNAJC30 DNAJC5 DNAJC5B DNAJC6 DNAJC7 DNAJC9-AS1 DNAL4 DNASE1 DNASE1L1 DNASE2 DNHD1 DNLZ DNM1 DNM2 DNM3 DNM3-IT1 DNMBP DNMT1
DNMT3A DNPEP DNTTIP1 DNTTIP2 DOC2A DOCK10 DOCK11 DOCK2 DOCK4 DOCK5 DOCK7 DOCK7-DT DOCK8 DOK1 DOK6 DOK7 DOLK DOLPP1 DOP1A DOP1B DOT1L DPAGT1 DPCD DPEP2 DPF1
DPF2 DPF3 DPH3 DPH5 DPM1 DPM2 DPP10 DPP3 DPP4 DPP9 DPPA3P10 DPPA3P6 DPPA3P7 DPPA4 DPRX DPY19L1 DPY19L3 DPY19L3-DT DPY19L4 DPYD DPYSL2 DPYSL3 DR1 DRAM2 DRAP1
DRC1 DRC10 DRC11 DRC12 DRC3 DRC4 DRC7 DRC8 DRC9 DRD2 DRG1 DRG2 DROSHA DSCC1 DSCR4 DSCR8 DSCR9 DSE DSEL DSG1-AS1 DSN1 DST DSTN DSTNP3 DSTYK
DTD1 DTHD1 DTL DTNA DTNA-AS1 DTNB DTNBP1 DTWD1 DTWD2 DTX3 DTX4 DTYMK DUBR DUS1L DUS2 DUS3L DUS4L DUSP1 DUSP10 DUSP11 DUSP14 DUSP15 DUSP16 DUSP18 DUSP19
DUSP2 DUSP3 DUSP5 DUSP6 DUT DUT-AS1 DUX4L33 DUX4L35 DUXA DVL2 DVL3 DYM DYM-AS1 DYNC1H1 DYNC1I1 DYNC1I2 DYNC1LI1 DYNC1LI2 DYNC2H1 DYNC2I1 DYNC2I2 DYNC2LI1 DYNLL1 DYNLRB2 DYNLT2
DYNLT2B DYNLT3 DYNLT4 DYRK1A DYRK1B DYRK2 DYSF DZANK1 DZIP1L DZIP3 E2F3 E2F4 E2F5 E2F8 E4F1 EAF1 EAF2 EAPP EARS2 EBAG9 EBF1 EBF4 EBLN3P EBNA1BP2 ECD
ECE1 ECE2 ECH1 ECHDC1 ECHDC2 ECI1 ECI2 ECM2 ECPAS ECSIT ECT2 EDA2R EDC3 EDC4 EDDM13 EDEM1 EDEM2 EDEM3 EDF1 EDIL3 EDIL3-DT EDN1 EDNRA EDRF1 EDRF1-DT
EED EEF1A1 EEF1A1P21 EEF1A1P23 EEF1A1P25 EEF1A1P3 EEF1A1P39 EEF1AKMT1 EEF1AKMT2 EEF1AKMT3 EEF1B2P8 EEF1D EEF1G EEF1GP5 EEF1GP7 EEF2 EEF2K EEPD1 EFCAB13 EFCAB14 EFCAB5 EFCAB6 EFCAB7 EFCAB8 EFHB
EFHC1 EFHD1 EFL1 EFNA1 EFNA2 EFNA5 EFNB1 EFR3A EFR3B EFTUD2 EGFL8 EGFLAM EGFR EGLN1 EGLN2 EGLN3 EGR2 EGR3 EHBP1 EHBP1L1 EHD1 EHD2 EHD3 EHHADH EHMT1
EHMT2 EI24 EID1 EID2B EIF1 EIF1AD EIF1AX-AS1 EIF2A EIF2AK2 EIF2AK3 EIF2AK3-DT EIF2AP3 EIF2B1 EIF2B2 EIF2B3 EIF2B4 EIF2B5 EIF2S1 EIF2S2 EIF3A EIF3B EIF3D EIF3E EIF3F EIF3G
EIF3H EIF3I EIF3IP1 EIF3J EIF3J-DT EIF3K EIF3L EIF4A1 EIF4A1P4 EIF4A2 EIF4A3 EIF4B EIF4E2 EIF4E3 EIF4EBP1 EIF4EBP2 EIF4ENIF1 EIF4EP4 EIF4G1 EIF4G2 EIF4G3 EIF5 EIF5A EIF5A2 EIF5B
EIF6 ELAC1 ELAC2 ELANE ELAPOR1 ELAPOR2 ELAVL2 ELAVL4 ELF1 ELF4 ELK3 ELK4 ELL3 ELMO1 ELMO2 ELMOD3 ELN ELN-AS1 ELOA ELOA-AS1 ELOB ELOC ELOCP18 ELOF1 ELOVL1
ELOVL3 ELOVL6 ELOVL7 ELP1 ELP2 ELP3 ELP5 ELP6 ELSPBP1 EMBP1 EMC1 EMC1-AS1 EMC2 EMC3 EMC7 EMC8 EMCN EME1 EME2 EMILIN2 EML1 EML2 EML2-AS1 EML3 EML4
EML5 EML6 EMP2 EMP3 EMSY EMSY-DT EN2 EN2-DT ENAH ENC1 ENDOV ENGASE ENKD1 ENKUR ENOSF1 ENPP2 ENPP3 ENPP7P4 ENSA ENSG00000004866 ENSG00000018607 ENSG00000100101 ENSG00000105793 ENSG00000111671 ENSG00000115239
ENSG00000116957 ENSG00000120709 ENSG00000122043 ENSG00000123447 ENSG00000124224 ENSG00000128438 ENSG00000130201 ENSG00000130703 ENSG00000132204 ENSG00000139323 ENSG00000141028 ENSG00000144455 ENSG00000144785 ENSG00000145075 ENSG00000145979 ENSG00000149557 ENSG00000151067 ENSG00000151327 ENSG00000152926 ENSG00000158169 ENSG00000158747 ENSG00000159216 ENSG00000159239 ENSG00000163156 ENSG00000166007
ENSG00000166104 ENSG00000166748 ENSG00000168746 ENSG00000168852 ENSG00000170919 ENSG00000171570 ENSG00000174495 ENSG00000174840 ENSG00000175170 ENSG00000176124 ENSG00000176289 ENSG00000176343 ENSG00000176659 ENSG00000177261 ENSG00000177337 ENSG00000177822 ENSG00000177855 ENSG00000178457 ENSG00000178596 ENSG00000178734 ENSG00000178836 ENSG00000178882 ENSG00000179031 ENSG00000179141 ENSG00000179342
ENSG00000179362 ENSG00000180071 ENSG00000180385 ENSG00000181135 ENSG00000181222 ENSG00000182621 ENSG00000182625 ENSG00000182912 ENSG00000183055 ENSG00000183148 ENSG00000184523 ENSG00000184617 ENSG00000185168 ENSG00000185641 ENSG00000186184 ENSG00000186301 ENSG00000186448 ENSG00000186704 ENSG00000186854 ENSG00000186940 ENSG00000187103 ENSG00000187952 ENSG00000187988 ENSG00000188002 ENSG00000188185
ENSG00000188223 ENSG00000188280 ENSG00000188707 ENSG00000188850 ENSG00000189295 ENSG00000196085 ENSG00000196295 ENSG00000196390 ENSG00000196593 ENSG00000196951 ENSG00000197099 ENSG00000197182 ENSG00000197445 ENSG00000197536 ENSG00000197670 ENSG00000197943 ENSG00000198106 ENSG00000198948 ENSG00000199420 ENSG00000199640 ENSG00000199880 ENSG00000199927 ENSG00000200131 ENSG00000200741 ENSG00000200895
ENSG00000201308 ENSG00000201458 ENSG00000202093 ENSG00000202344 ENSG00000202360 ENSG00000203441 ENSG00000203497 ENSG00000203709 ENSG00000203761 ENSG00000203804 ENSG00000203855 ENSG00000204011 ENSG00000204031 ENSG00000204196 ENSG00000204365 ENSG00000204652 ENSG00000204662 ENSG00000204685 ENSG00000205018 ENSG00000205056 ENSG00000205312 ENSG00000205412 ENSG00000205414 ENSG00000205449 ENSG00000205464
ENSG00000205488 ENSG00000205534 ENSG00000205622 ENSG00000205794 ENSG00000206120 ENSG00000206145 ENSG00000206828 ENSG00000211678 ENSG00000211829 ENSG00000213028 ENSG00000213050 ENSG00000213058 ENSG00000213078 ENSG00000213089 ENSG00000213110 ENSG00000213117 ENSG00000213120 ENSG00000213157 ENSG00000213160 ENSG00000213187 ENSG00000213201 ENSG00000213209 ENSG00000213228 ENSG00000213237 ENSG00000213264
ENSG00000213300 ENSG00000213301 ENSG00000213344 ENSG00000213352 ENSG00000213467 ENSG00000213486 ENSG00000213522 ENSG00000213530 ENSG00000213536 ENSG00000213540 ENSG00000213560 ENSG00000213592 ENSG00000213673 ENSG00000213684 ENSG00000213703 ENSG00000213721 ENSG00000213724 ENSG00000213785 ENSG00000213885 ENSG00000213904 ENSG00000213981 ENSG00000214110 ENSG00000214111 ENSG00000214125 ENSG00000214204
ENSG00000214264 ENSG00000214297 ENSG00000214347 ENSG00000214366 ENSG00000214429 ENSG00000214439 ENSG00000214559 ENSG00000214560 ENSG00000214727 ENSG00000214743 ENSG00000214821 ENSG00000214826 ENSG00000214886 ENSG00000214900 ENSG00000214908 ENSG00000215049 ENSG00000215067 ENSG00000215096 ENSG00000215154 ENSG00000215156 ENSG00000215158 ENSG00000215283 ENSG00000215369 ENSG00000215409 ENSG00000215440
ENSG00000215448 ENSG00000215467 ENSG00000215483 ENSG00000215515 ENSG00000215802 ENSG00000215838 ENSG00000215864 ENSG00000215873 ENSG00000215878 ENSG00000215905 ENSG00000216378 ENSG00000216475 ENSG00000216621 ENSG00000216740 ENSG00000216811 ENSG00000217027 ENSG00000217041 ENSG00000217094 ENSG00000217372 ENSG00000217680 ENSG00000217801 ENSG00000217878 ENSG00000218213 ENSG00000218537 ENSG00000218574
ENSG00000218586 ENSG00000218596 ENSG00000218730 ENSG00000218748 ENSG00000218803 ENSG00000218980 ENSG00000219532 ENSG00000219702 ENSG00000219807 ENSG00000219928 ENSG00000219992 ENSG00000220240 ENSG00000220256 ENSG00000220347 ENSG00000220378 ENSG00000220540 ENSG00000220600 ENSG00000221031 ENSG00000221891 ENSG00000221961 ENSG00000222974 ENSG00000223393 ENSG00000223458 ENSG00000223473 ENSG00000223478
ENSG00000223479 ENSG00000223503 ENSG00000223508 ENSG00000223559 ENSG00000223586 ENSG00000223635 ENSG00000223653 ENSG00000223725 ENSG00000223734 ENSG00000223745 ENSG00000223768 ENSG00000223777 ENSG00000223787 ENSG00000223791 ENSG00000223797 ENSG00000223812 ENSG00000223828 ENSG00000223864 ENSG00000223884 ENSG00000223951 ENSG00000224032 ENSG00000224040 ENSG00000224043 ENSG00000224066 ENSG00000224067
ENSG00000224078 ENSG00000224086 ENSG00000224092 ENSG00000224093 ENSG00000224134 ENSG00000224157 ENSG00000224159 ENSG00000224237 ENSG00000224238 ENSG00000224252 ENSG00000224256 ENSG00000224260 ENSG00000224291 ENSG00000224311 ENSG00000224318 ENSG00000224337 ENSG00000224344 ENSG00000224361 ENSG00000224366 ENSG00000224400 ENSG00000224411 ENSG00000224448 ENSG00000224467 ENSG00000224563 ENSG00000224570
ENSG00000224579 ENSG00000224607 ENSG00000224614 ENSG00000224616 ENSG00000224620 ENSG00000224653 ENSG00000224856 ENSG00000224888 ENSG00000224897 ENSG00000224908 ENSG00000224927 ENSG00000224944 ENSG00000224961 ENSG00000224988 ENSG00000225011 ENSG00000225026 ENSG00000225046 ENSG00000225078 ENSG00000225105 ENSG00000225142 ENSG00000225176 ENSG00000225226 ENSG00000225253 ENSG00000225329 ENSG00000225336
ENSG00000225387 ENSG00000225398 ENSG00000225402 ENSG00000225446 ENSG00000225447 ENSG00000225506 ENSG00000225511 ENSG00000225513 ENSG00000225640 ENSG00000225675 ENSG00000225701 ENSG00000225710 ENSG00000225715 ENSG00000225720 ENSG00000225727 ENSG00000225742 ENSG00000225745 ENSG00000225746 ENSG00000225760 ENSG00000225762 ENSG00000225795 ENSG00000225806 ENSG00000225808 ENSG00000225813 ENSG00000225880
ENSG00000225885 ENSG00000225911 ENSG00000225938 ENSG00000225975 ENSG00000225979 ENSG00000225984 ENSG00000226025 ENSG00000226028 ENSG00000226041 ENSG00000226067 ENSG00000226072 ENSG00000226131 ENSG00000226133 ENSG00000226147 ENSG00000226183 ENSG00000226193 ENSG00000226212 ENSG00000226239 ENSG00000226243 ENSG00000226314 ENSG00000226340 ENSG00000226352 ENSG00000226356 ENSG00000226363 ENSG00000226386
ENSG00000226390 ENSG00000226412 ENSG00000226419 ENSG00000226472 ENSG00000226510 ENSG00000226515 ENSG00000226523 ENSG00000226557 ENSG00000226558 ENSG00000226604 ENSG00000226668 ENSG00000226677 ENSG00000226755 ENSG00000226756 ENSG00000226779 ENSG00000226819 ENSG00000226827 ENSG00000226840 ENSG00000226856 ENSG00000226859 ENSG00000226860 ENSG00000226952 ENSG00000226965 ENSG00000226968 ENSG00000226972
ENSG00000226981 ENSG00000227008 ENSG00000227014 ENSG00000227015 ENSG00000227028 ENSG00000227036 ENSG00000227064 ENSG00000227087 ENSG00000227118 ENSG00000227180 ENSG00000227195 ENSG00000227227 ENSG00000227295 ENSG00000227371 ENSG00000227440 ENSG00000227482 ENSG00000227487 ENSG00000227492 ENSG00000227537 ENSG00000227540 ENSG00000227543 ENSG00000227573 ENSG00000227621 ENSG00000227671 ENSG00000227710
ENSG00000227766 ENSG00000227775 ENSG00000227790 ENSG00000227799 ENSG00000227813 ENSG00000227832 ENSG00000227882 ENSG00000227911 ENSG00000227946 ENSG00000228015 ENSG00000228027 ENSG00000228042 ENSG00000228043 ENSG00000228044 ENSG00000228054 ENSG00000228082 ENSG00000228098 ENSG00000228108 ENSG00000228141 ENSG00000228144 ENSG00000228146 ENSG00000228169 ENSG00000228234 ENSG00000228242 ENSG00000228248
ENSG00000228252 ENSG00000228265 ENSG00000228293 ENSG00000228322 ENSG00000228323 ENSG00000228327 ENSG00000228328 ENSG00000228340 ENSG00000228348 ENSG00000228350 ENSG00000228393 ENSG00000228407 ENSG00000228446 ENSG00000228453 ENSG00000228477 ENSG00000228481 ENSG00000228502 ENSG00000228506 ENSG00000228512 ENSG00000228601 ENSG00000228624 ENSG00000228643 ENSG00000228663 ENSG00000228703 ENSG00000228737
ENSG00000228750 ENSG00000228791 ENSG00000228798 ENSG00000228801 ENSG00000228814 ENSG00000228839 ENSG00000228848 ENSG00000228860 ENSG00000228872 ENSG00000228928 ENSG00000228935 ENSG00000228938 ENSG00000228952 ENSG00000228956 ENSG00000228958 ENSG00000228976 ENSG00000228998 ENSG00000229010 ENSG00000229052 ENSG00000229167 ENSG00000229217 ENSG00000229241 ENSG00000229256 ENSG00000229259 ENSG00000229273
ENSG00000229288 ENSG00000229299 ENSG00000229303 ENSG00000229388 ENSG00000229389 ENSG00000229399 ENSG00000229421 ENSG00000229455 ENSG00000229462 ENSG00000229473 ENSG00000229505 ENSG00000229539 ENSG00000229560 ENSG00000229567 ENSG00000229593 ENSG00000229642 ENSG00000229666 ENSG00000229672 ENSG00000229715 ENSG00000229738 ENSG00000229744 ENSG00000229747 ENSG00000229749 ENSG00000229751 ENSG00000229766
ENSG00000229831 ENSG00000229853 ENSG00000229858 ENSG00000229862 ENSG00000229875 ENSG00000229892 ENSG00000229917 ENSG00000229947 ENSG00000229970 ENSG00000229979 ENSG00000229989 ENSG00000230021 ENSG00000230037 ENSG00000230061 ENSG00000230118 ENSG00000230122 ENSG00000230124 ENSG00000230138 ENSG00000230140 ENSG00000230155 ENSG00000230161 ENSG00000230185 ENSG00000230201 ENSG00000230256 ENSG00000230258
ENSG00000230290 ENSG00000230402 ENSG00000230415 ENSG00000230418 ENSG00000230428 ENSG00000230500 ENSG00000230501 ENSG00000230533 ENSG00000230535 ENSG00000230546 ENSG00000230555 ENSG00000230595 ENSG00000230603 ENSG00000230604 ENSG00000230611 ENSG00000230637 ENSG00000230641 ENSG00000230647 ENSG00000230658 ENSG00000230671 ENSG00000230695 ENSG00000230718 ENSG00000230820 ENSG00000230832 ENSG00000230860
ENSG00000230886 ENSG00000230910 ENSG00000230964 ENSG00000231027 ENSG00000231079 ENSG00000231138 ENSG00000231160 ENSG00000231170 ENSG00000231196 ENSG00000231261 ENSG00000231265 ENSG00000231294 ENSG00000231302 ENSG00000231304 ENSG00000231328 ENSG00000231335 ENSG00000231364 ENSG00000231369 ENSG00000231386 ENSG00000231395 ENSG00000231397 ENSG00000231409 ENSG00000231417 ENSG00000231424 ENSG00000231445
ENSG00000231510 ENSG00000231516 ENSG00000231529 ENSG00000231534 ENSG00000231561 ENSG00000231584 ENSG00000231707 ENSG00000231728 ENSG00000231747 ENSG00000231856 ENSG00000231881 ENSG00000231926 ENSG00000232022 ENSG00000232059 ENSG00000232089 ENSG00000232098 ENSG00000232104 ENSG00000232117 ENSG00000232174 ENSG00000232202 ENSG00000232259 ENSG00000232369 ENSG00000232406 ENSG00000232502 ENSG00000232542
ENSG00000232603 ENSG00000232605 ENSG00000232608 ENSG00000232618 ENSG00000232675 ENSG00000232727 ENSG00000232736 ENSG00000232756 ENSG00000232805 ENSG00000232815 ENSG00000232887 ENSG00000232894 ENSG00000232897 ENSG00000232963 ENSG00000232970 ENSG00000232983 ENSG00000233044 ENSG00000233047 ENSG00000233055 ENSG00000233058 ENSG00000233073 ENSG00000233098 ENSG00000233170 ENSG00000233203 ENSG00000233225
ENSG00000233255 ENSG00000233259 ENSG00000233264 ENSG00000233268 ENSG00000233275 ENSG00000233347 ENSG00000233352 ENSG00000233366 ENSG00000233396 ENSG00000233402 ENSG00000233442 ENSG00000233456 ENSG00000233491 ENSG00000233509 ENSG00000233511 ENSG00000233545 ENSG00000233547 ENSG00000233575 ENSG00000233590 ENSG00000233659 ENSG00000233673 ENSG00000233711 ENSG00000233747 ENSG00000233766 ENSG00000233780
ENSG00000233797 ENSG00000233821 ENSG00000233851 ENSG00000233858 ENSG00000233868 ENSG00000233871 ENSG00000233877 ENSG00000233891 ENSG00000233929 ENSG00000233933 ENSG00000233937 ENSG00000233943 ENSG00000233952 ENSG00000234008 ENSG00000234060 ENSG00000234076 ENSG00000234087 ENSG00000234122 ENSG00000234142 ENSG00000234193 ENSG00000234281 ENSG00000234323 ENSG00000234336 ENSG00000234345 ENSG00000234350
ENSG00000234388 ENSG00000234460 ENSG00000234491 ENSG00000234521 ENSG00000234548 ENSG00000234567 ENSG00000234568 ENSG00000234624 ENSG00000234685 ENSG00000234692 ENSG00000234789 ENSG00000234814 ENSG00000234819 ENSG00000234925 ENSG00000234928 ENSG00000234961 ENSG00000234967 ENSG00000235021 ENSG00000235035 ENSG00000235042 ENSG00000235044 ENSG00000235072 ENSG00000235082 ENSG00000235088 ENSG00000235090
ENSG00000235115 ENSG00000235182 ENSG00000235186 ENSG00000235205 ENSG00000235214 ENSG00000235232 ENSG00000235240 ENSG00000235254 ENSG00000235285 ENSG00000235289 ENSG00000235354 ENSG00000235363 ENSG00000235408 ENSG00000235410 ENSG00000235420 ENSG00000235497 ENSG00000235501 ENSG00000235513 ENSG00000235522 ENSG00000235546 ENSG00000235550 ENSG00000235595 ENSG00000235617 ENSG00000235672 ENSG00000235717
ENSG00000235756 ENSG00000235782 ENSG00000235790 ENSG00000235847 ENSG00000235848 ENSG00000235857 ENSG00000235892 ENSG00000235908 ENSG00000235944 ENSG00000235967 ENSG00000235991 ENSG00000235993 ENSG00000236021 ENSG00000236054 ENSG00000236073 ENSG00000236115 ENSG00000236121 ENSG00000236172 ENSG00000236180 ENSG00000236182 ENSG00000236200 ENSG00000236318 ENSG00000236347 ENSG00000236352 ENSG00000236354
ENSG00000236360 ENSG00000236382 ENSG00000236405 ENSG00000236445 ENSG00000236456 ENSG00000236476 ENSG00000236480 ENSG00000236504 ENSG00000236533 ENSG00000236596 ENSG00000236677 ENSG00000236714 ENSG00000236763 ENSG00000236790 ENSG00000236818 ENSG00000236848 ENSG00000236888 ENSG00000236894 ENSG00000236932 ENSG00000236963 ENSG00000237021 ENSG00000237053 ENSG00000237054 ENSG00000237085 ENSG00000237092
ENSG00000237121 ENSG00000237126 ENSG00000237130 ENSG00000237163 ENSG00000237251 ENSG00000237298 ENSG00000237308 ENSG00000237352 ENSG00000237415 ENSG00000237423 ENSG00000237451 ENSG00000237499 ENSG00000237540 ENSG00000237606 ENSG00000237617 ENSG00000237637 ENSG00000237645 ENSG00000237705 ENSG00000237728 ENSG00000237797 ENSG00000237804 ENSG00000237835 ENSG00000237929 ENSG00000237934 ENSG00000237945
ENSG00000237956 ENSG00000237964 ENSG00000237978 ENSG00000237990 ENSG00000238021 ENSG00000238045 ENSG00000238059 ENSG00000238063 ENSG00000238065 ENSG00000238082 ENSG00000238123 ENSG00000238131 ENSG00000238153 ENSG00000238199 ENSG00000238268 ENSG00000238286 ENSG00000238287 ENSG00000238290 ENSG00000238344 ENSG00000239218 ENSG00000239323 ENSG00000239500 ENSG00000239503 ENSG00000239523 ENSG00000239552
ENSG00000239569 ENSG00000239719 ENSG00000239736 ENSG00000239783 ENSG00000239873 ENSG00000239911 ENSG00000239944 ENSG00000239969 ENSG00000239985 ENSG00000240027 ENSG00000240180 ENSG00000240291 ENSG00000240416 ENSG00000240520 ENSG00000240535 ENSG00000240677 ENSG00000240704 ENSG00000240995 ENSG00000241103 ENSG00000241434 ENSG00000241526 ENSG00000241535 ENSG00000241547 ENSG00000241572 ENSG00000241592

Factor: SOX8 (SRY-box transcription factor 8)
